Transcription factor: HOXD12 (homeobox D12)
Species: Homo sapiens
Database: ChEA3 tissue library, upper GI
Content: genes co-expressed with the factor in samples of this tissue

Co-expressed genes (300):
SSTR5 HOXD11 NEK2P4 RP5-961K14.1 C1QL4 GEMIN8P4 SLC9A3P2 SLC25A5P5 HMX1 EGFR ABHD17AP4 ALX4 XRCC6P2 VAX2 RP11-5P18.10 DUSP5P1 PSPHP1 SCD LHX3 TIGD3 PPIAP9 MTX1LP PAX7 FOXM1 RANP1
TLX1 HMGA1P8 MYBL2 RP11-262H14.5 RP11-989E6.13 SRP9P1 HOXC13 PKM KRT74 AC018641.7 DEFB126 FAM201B ULBP3 CRYBB2 YWHAZP2 GTF2IP5 TEX19 ALG1L6P CDC25B HSPE1P3 KRT9 TSSK6 OR7C2 AL021546.6 EN1
CCT5 HOXC10 CHCHD2P8 ANKRD63 RP11-603B24.2 YBX1P2 GJA3 SUMF2 CHCHD2 COL17A1 VOPP1 POLD2P1 EIF5A ANXA2P1 ALPP RP4-641G12.4 RP11-146E13.5 IQCJ-SCHIP1 PLK1 KRT8P14 XRCC6 NAP1L4P2 HNRNPA1P59 HDGF RP11-540B6.2
PDIA3 SSU72L5 PADI3 TPX2 HTR6 INHA RP11-500M8.7 FASN POTEF NCAPD2 RP11-216L13.21 FSCN1 HNRNPA1P8 FAM53A EIF4H LMNB1 KLK6 HNRNPA3P10 ESPNL AC078899.1 ANLN HOXD13 NUTM2F H2BW1 WNT3A
RP11-571M6.15 AJUBA GOT2 SSU72L2 GOLGA8K KLK14 CDH3 PFN1 G6PD KRT18P28 FIBCD1 CCT6A AHCY YWHAG KCNJ5-AS1 HNRNPA1P26 GAPDHP38 WNT7B AC090945.1 TAS2R38 NUP210 YBX1 SAPCD2 BNIP3P11 MCM7
HOXC9 GAPDHP58 EEF1A1P16 CTC-308K20.3 KRT8P5 CCT5P2 KCNH4 ACTL8 CYP2F2P HNRNPA3P12 CSE1L DARS2 KPNA2 GAPDHP65 RPL9P29 VAV2 MYOF GAPDHP69 PRPS1P2 RANGAP1 RP11-244F12.1 ST13P13 RP4-738P11.4 ARTN MSN
SCDP1 EMX1 ST13P4 ARF3 SLC3A2 LPCAT1 RPSAP76 KLK9 KRT8P13 VSX2 RP11-34P13.16 OAS3 CAPN1 PSPH RP11-61N20.3 SLC7A8 RP11-293I14.2 PPIAL4C NECAB2 ZNF280A HNRNPA1P28 CCDC187 RANP6 TSSK5P RPN2
CTD-2033A16.2 RP11-550F7.1 EIF4A1P7 SPANXA1 SPANXA2 PCNPP1 SETP14 PRR25 ZNF572 AC097711.1 TPI1P2 OXCT2 CYCSP39 LAMA5 IMPDH1P6 RP11-761N21.2 VN1R20P CS IRAK1 IRX2-DT ST13P12 XRCC6P5 MTSS2 CEP55 RP11-434D2.11
ZNF488 KRT8P48 MMP14 LDHA CCT3 PXN EEF1A2 UBQLN4P1 TIMCCP1 MCM4 FERMT1 SPANXC RP11-458F8.1 RP11-565P22.6 NSUN2 ACTBP1 HSPE1-MOB4 PKMP5 HSPD1 SH2D2A SLC25A5 TVP23C-CDRT4 RP11-274B21.4 ELF4 SF3B3
KDM1A KRT8P32 PKDREJ CDC42P3 RBMXP2 UGT1A6 OR2AG2 ITGA6 YWHAZP4 RFWD3 PRNP TUBB4B NPBWR1 NUP188 ITGB4 LGALS3BP DAMA-236L13.20 ISG15 RP11-390G14.1 RP3-323B6.1 HOXD9 SUPT16H VSTM5 SHMT2 PPP1R26
CHCHD2P2 AC096582.9 POM121 LY6E CTB-52I2.4 RCC2 RP11-447H19.1 LAPTM4B GAPDH ACTG1P24 EIF3B WNT10A RP1-15D7.1 CTD-3074O7.11 SCRN1 MCM2 UGT1A3 POTEKP CPA5 UGT1A2P NRG1 ANXA2P3 BST2 ATOH7 RP11-598P20.3
EIF5AP4 SNRPFP1 RPS2P5 GARS1 ZNF890P HNRNPA3P1 GRIN2D RP11-819M15.2 RPS4XP3 ADAR ARHGAP42P2 RP11-343C2.11 BTBD16 SLC7A5 UNC13D ALPG ISY1-RAB43 B4GALT5 SAR1AP1 TP53TG5 ANXA8 USP17L4 TOMM34 RP11-834C11.12 AARS1
